# WERIRB1

Organism: Homo sapiens
Source: Harmonizome dataset DepMap CRISPR Gene Dependency
Set type: cell line
Association: gene-cell line associations by sensitivity of cell line to gene knockdown
Measurement: relative cell proliferation

Retinoblastoma cell line (Cancer Dependency Map)

Genes (555):
CHI3L1 GPC6 OTX2 HTR3C RAX CHIT1 PPIF KRTAP10-2 TKTL1 CACNA1S CLYBL TREX2 TMEM81 ISL2 FGF14 DNASE1L1 DSTYK PIK3C2B C6orf141 CHAMP1 DIP2A PLXNA3 LHX3 CNOT12 ZIC5
PNMA5 BHMT2 ETV3 HSPA4L CRB1 TULP1 GPR37L1 TNIP3 TMEM106A PARD6G TMEM255B PRDM5 LOXHD1 SHISA4 WNT5B SOX21 AOC3 CNTN2 MDH1B PLAA GGACT WRAP73 UGGT2 KMO ADGRG7
ARX ETNK2 ALX4 TMED4 ANKRD66 PRMT2 RNF17 KIF13A GALNT12 PGBD2 MYCN RHEX ZNF282 ARK2C NFASC GP1BA PXMP4 RXFP3 COL22A1 VPREB3 VSNL1 XK ELK4 HTR2C SLC22A23
ENTREP3 NRP2 KIRREL3 C10orf105 UBE2B CCDC92 POFUT2 PTPN7 DRC5 UPF3A PAWR RAX2 SOX13 PTTG1IP PCDH18 PRELP COL4A1 TLR1 USP14 ZNF185 HGFAC RASSF5 TPGS1 NBPF3 NEUROD1
DXO TMED6 HADHB NEXN ARMC12 TNFSF13B VAMP7 MORN4 CEP170 NTN1 SHISA2 LGR6 ZBTB18 LRSAM1 LAX1 MTUS1 CFHR1 MYBPH MSMB CST4 CDKAL1 ZNF695 F7 NAV1 LEMD1
CEP120 SGCZ IL9R AGXT RAB40B GRK7 LRRC3C GPR25 IFITM5 CAMK2N2 PGCKA1 TMOD1 JPH1 GBA1 PRSS12 KLHL2 PTPRG CCDC68 DCT SP9 KCNJ8 LIN9 C2CD4C KRABD2 SYTL3
PSG6 ASCL5 SLC9D1 EPHB1 MBP RGS3 TSNARE1 CLDN12 TOR1AIP1 CUL9 TBATA DMD LYPD4 B3GAT2 ADORA1 LRRC3 TUBG2 LAD1 ANHX PLXND1 WASF3 MCHR1 SLC26A11 ACAP3 AVPR1B
PXDC1 MEGF6 RGMA SH2D4A SLC60A1 ANKRD10 PDE6D MAGEB16 DCUN1D2 LITAF INAVA AKNA SCN2A GABRR2 CNKSR1 ARL4D ZNF202 TBC1D16 RAP2A WHR1 ARSI CBR4 ZBTB9 STIMATE ST8SIA3
NUAK2 SOX14 DTNBP1 TSPAN5 ATP2B4 AOC2 GASK1B SLC32A1 RAB4B SPICE1 NPM3 IL12B LAPTM4B ENGASE ADH4 REM2 CSTF2 GPR6 SLC7A6 CDH20 KLHDC8A GPRIN2 C16orf86 SPATA19 C1orf226
PNPLA2 TUBB1 CERK STMND1 N4BP2L1 GPR31 THBS3 TMLHE TNFRSF10A RBMXL3 LRRC24 CBS ZIC2 CLMN PCK1 TFE3 RADX NET1 TAF7L SPATA13 CRACR2A TMEM247 SCN4B EMC9 SEC22C
CCDC77 RAB29 NXPH3 ZNF750 OR4S2 TRIM14 TCHHL1 EXO5 PUM2 EIF4E1B KDM1B CHRAC1 HDGF SPATA4 OR1D5 PIWIL1 PEF1 NPTX1 ADNP2 C5orf63 ZNF587B ZNF837 ABCC4 DUSP18 ARLN
ATP9B HSD17B1 EIF2D NR1D2 GALNT9 SGPL1 NT5C CBLL2 DENND11 GPRC5D ACP2 FAM216A GDF7 SETD4 NXPE2 RNF213 FRRS1L CDH18 FEM1C STAU2 FOXM1 TNNI1 SERPINA1 SYT3 MAPK4
DEPP1 CSF1R SLC25A10 TFCP2L1 PAK5 PSME2 BBS7 MAF GPR180 NPHP4 CYBRD1 SLITRK6 TUBA1A PYDC1 SPR SEMA5B SPRY1 SMIM29 STAT5A CR1L CLSTN1 ZNF526 AJUBA SPMAP2 CNTNAP1
HGD AANAT CLEC2L ZPBP2 TMEM80 HYAL1 SYT2 HTRA3 CTSK CHD5 AK5 ZNF277 ZNF683 MPP1 UST RNF113B DCSTAMP PLPP5 RND2 VPS37C RNF141 NT5C1B TINAGL1 DAP ATP1A4
SACK1G MAGEH1 IL18BP LPP ZNF324B POC1A AKT3 EPHX2 THAP4 ZNF324 GATA5 GSDMB ZBTB45 MAZ HSPA6 CCDC127 OR14A16 SCAND3 PDXDC1 OR2T27 SH3BP4 SPMIP8 MFSD2B SAGE1 PLXNB3
GPR156 ZGPAT ZNF581 BMF VMO1 FLNB ERP27 SH3PXD2A TRIM54 SLC12A6 RNPEP FZD10 SNCA KCNH8 DRC8 KLHL11 STK24 IZUMO4 C21orf58 IL17RB TMC6 TMEM214 OR11L1 ABL2 CRISP3
LMOD1 TP53I3 ZFP30 TNFRSF17 CLDN25 KCNJ5 PSG8 FAM184A SPEF1 ANKRD30A ACTN2 TBC1D31 SSX1 PHGR1 APOB DNAI2 NFATC3 NFAM1 MYCBP PRAF2 HES2 AP3S1 SLC44A2 NTF4 FOXN4
PTRHD1 REX1BD PCDHGA8 ADGRD1 ASB6 STXBP1 EVL MAP7D2 CTRB2 HS3ST3A1 NSG2 TTC28 SACK1C NME4 TMOD4 SLC30A5 NRN1L ZNF569 TMEM87A SLC9A5 NLGN1 SCN3B MSC CAPN6 OR2B6
WNT4 KRIT1 FGF2 CHFR NMB TSACC SLC43A2 SAMD12 ADGRB1 COL6A2 PPP1R27 NOTUM TMEM143 FAABTP SFR1 OCLN SLC12A2 NAP1L4 SPIRE1 CLIC2 BRI3BP MRFAP1 ARHGAP22 GLIPR2 AKR7A3
SLC15A4 PTER PPP1R35 FAIM2 ACP6 PMP22 SPANXN3 TPSAB1 AGTR1 SMIM13 HTRA1 NAALADL2 PRRT4 SLC27A5 SH2D3C RASA3 LDLRAD3 ARV1 KRTAP8-1 MTM1 SSX5 BIVM CST9L ZNF606 CXXC5
OSCP1 FGG SDCBP2 GUCY1A2 FABP7 GIMAP2 EML5 PRRT2 HACE1 TRAK1 CHRD GK5 ADAMTS12 DNAJB12 VSTM5 TXNL1 SPZ1 SLC37A3 FRAT2 PSMF1 ATP8A2 CAP2 PSKH2 LTB4R2 GALNT6
RABAC1 TATDN2 F13B DUOXA2 TRAT1 RAC3 FSTL1 GJA5 RRP36 ANP32B FIGLA PORCN SLC16A1 AICDA KIAA2013 MXRA7 OR6B3 XAF1 ZNF891 CHL1 SPACA4 CEP135 HNRNPH3 GLDC CES5A
MYT1L RIPOR1 KIF21B CDC34 KRT15

Link: https://depmap.org/portal/cell_line/ACH-001421
